# evoked neurotransmitter secretion

Organism: Macaca mulatta
Source: Gene Ontology annotations
Aspect: biological process
Evidence codes: IEA electronic annotation

Neurotransmitter secretion that occurs in the presence of the action of a secretagogue or a presynaptic action potential.

Genes annotated directly (1):
- RAB3A (RAB3A, member RAS oncogene family): involved in, IEA

Identifier: GO:0061670
Synonyms: stimulus-dependant neurotransmitter secretion
Parent terms: is a neurotransmitter secretion
